# anchored component of postsynaptic density membrane

Organism: Homo sapiens
Source: SynGO

Annotated genes (7):
- ABHD17A (abhydrolase domain containing 17A, depalmitoylase): PMID 27307232 (intacttissue, cultneuron, confocal, wb, generic, overexpression, antibody)
- ABHD17B (abhydrolase domain containing 17B, depalmitoylase): PMID 27307232 (intacttissue, cultneuron, confocal, wb, generic, ip, overexpression, antibody)
- DLG4 (discs large MAGUK scaffold protein 4): PMID 20357126 (intacttissue, cultneuron, em, confocal, antibody)
- LZTS1 (leucine zipper tumor suppressor 1): PMID 12415013 (intacttissue, cultneuron, em, confocal, wb, generic, antibody)
- MPP2 (MAGUK p55 scaffold protein 2): PMID 26880549 (intacttissue, em, antibody)
- DLG2 (discs large MAGUK scaffold protein 2): PMID 10648730 (intacttissue, em, antibody)
- RGS7BP (regulator of G protein signaling 7 binding protein): PMID 18094251 (intacttissue, em, antibody)

GO term: GO:0099031
